Transcription factor: AP2 (AT4G36920)
Organism: Arabidopsis thaliana
Source: AGRIS AtRegNet

Confirmed direct targets, PMID 25533953 (2):
- AT4G28370 (RING/U-box superfamily protein)
- IRX3 (Cellulose synthase family protein)

Confirmed direct targets, activated (91):
ABCG22, AG, AGL20, AGL44, AILP1, ANL2, ARF11, ARF2, AT1G02070, AT1G03710, AT1G11050, AT1G11730, AT1G19330, AT1G29270, AT1G34750, AT1G49230, AT1G50290, AT1G72500, AT2G15320, AT2G35820, AT2G38970, AT2G40130, AT2G40435, AT2G41990, AT2G43620,
AT3G07450, AT3G12320, AT3G16650, AT3G19370, AT3G27770, AT4G04630, AT4G16490, AT4G16770, AT4G17670, AT4G19240, AT4G30490, AT5G07030, AT5G24710, AT5G43680, AT5G49120, AT5G58900, AT5G64220, AT5G64640, AT5G64870, BBX29, BXL1, CER1, CLE27, CYS2, DAN1,
DREB1A, EXO, FLP, GA20OX1, GBF2, GRF1, HEC1, JMT, MEE3, NF-YA2, OZF2, PAR1, PDCB4, PIN1, PLAT2, PUM23, PUM9, PYL2, RAP2.7, RAV1, REF4, RGL1, RIC7, RL2, RLP29,
RWA1, SARD1, SHP1, SHP2, SHV3, STZ, SYP121, SZF1, TAA1, TCP9, TOE3, TPPD, WRKY22, XTH15, ZFP7, ZFP8

Confirmed direct targets, repressed (74):
ABCG13, AFP3, AGF2, AGL15, AP2, AT1G02190, AT1G12080, AT1G19650, AT1G23390, AT1G64380, AT1G68710, AT1G75580, AT1G75880, AT2G16760, AT2G25150, AT2G26520, AT3G06750, AT3G43960, AT3G47680, AT3G50270, AT3G52480, AT3G55710, AT3G60690, AT3G63460, AT4G02540,
AT4G13210, AT4G21870, AT4G24050, AT4G25170, AT4G27240, AT5G02890, AT5G04020, AT5G13400, AT5G14550, AT5G44680, AT5G60400, AT5G61590, AT5G62360, BLH2, CER2, DFL2, DIN10, DRP4B, DRT100, EXPA1, FER1, GPAT6, HB21, HIPP20, HP6,
IDD2, LBD39, LOX2, LUP2, MYB16, MYBL2, PATL2, PCAP1, PERK4, PHOT1, PHT4;2, PHYA, PKS2, RD20, RGS1, RPL3B, RRTF1, SDD1, SHN1, SPA4, SPL4, UGT71C3, UGT76C2, WRKY23
